Organism: Mus musculus
Source: miEAA, miRWalk Organs mature

microRNAs (1):
mmu-miR-124-3p

microRNA set: Microfilaments
